Organism: Homo sapiens
Source: Harmonizome dataset GWASdb SNP-Disease Associations (part 2 of 2)
Set type: disease
Association: gene-disease associations by manual GWAS curation
Measurement: genetic association by data aggregation from genome-wide association and other genetic association studies

Genes, continued:
IVD, CELF4, FAM81A, AKAP3, GSPT2, EMILIN2, LST1, ITGA4, VAMP8, SH3TC1, NUBPL, FSHR, PRDM14, BRCA2, NUSAP1, KDM3B, CREB5, UBL3, LYRM7, GRIN3A, GADL1, PPFIBP2, GIMAP6, ZG16B, ELAPOR1,
OLA1, RGL1, PLEC, IRS1, WASL, ASRGL1, AXIN1, PTPDC1, TGFBR3, DGKE, FGG, MYO7A, IGSF21, PHF21A, EVL, CCND2, SLC35A3, DGKD, SOAT2, CSF3R, PUS7L, MAEA, ANXA6, NDC80, NMT1,
SPTLC3, STX7, TEAD1, ME2, RASGRP3, TMEM232, GIMAP4, ENPP1, CDK5RAP1, DEAF1, FOXP4, LDAH, SRC, LOC145845, ANK1, NUBP2, PAXIP1, TACC2, PPIL3, LY6G6E, SIAH2, PARP1, LAMC1, STX11, ACSS3,
MGME1, CIROZ, DDA1, SESTD1, ZSCAN31, LRRC47, PCSK9, CD68, CEP152, AKT3, SEPHS1, MCMBP, GNAO1, LSM14A, NFATC2, MAS1, LNX2, ARAP2, TMEM220, CRYM, MROH2B, KLK15, GREM1, GSR, IL10,
BCAS4, MSH4, HECW2, FLVCR1, RPN2, MIB1, ABCC10, HIGD1C, ANO8, TMEM117, CLCA4, PLEKHM3, GPAT3, KYNU, CPLX4, GGNBP2, FOXN3, EPPIN-WFDC6, GIMAP7, DENND4A, PRPF31, RAMP1, DBT, ACAN, ADGRD1,
SH3BGR, TMEM167A, NLRC5, IFT57, CARINH, KCTD16, CDC16, WNT16, IQGAP1, NOM1, PKD1L2, NECTIN1, TEKT5, WNT3, NCOA4, GATB, FAR2, TJP1, PHF20, CERS6, EFCAB9, TESPA1, NUP188, SERPINA6, LINC00254,
ITSN1, CR1, GNAZ, CDH17, TUBGCP5, CASP9, BFSP2, GALNT5, RBM27, PRPSAP2, PLXNA4, GMDS, PDE4C, SEL1L3, ITGB1BP1, HARS1, FCGBP, IK, BUD13, FGF13, TMEM132C, OLFM2, SAXO1, MTMR6, CYP4F2,
TTC17, HMBOX1, ZNF616, FKBP1A, MRO, GFM2, CCDC80, MCC, MT1A, HFE, RAB3B, PFN4, IFRD1, SNPH, WDR59, WNT5B, CSGALNACT1, ATRNL1, TSPAN9, RXFP1, PPP1CB, FYB1, SCOC, MADD, CECR2,
ZNF57, ITGB3BP, TPRG1, SEMA3F, DLEU2, PML, CLN3, TOR3A, VMP1, GRK3, GLRX, UBR7, TUBD1, LAPTM5, LTBP1, RPS3, SPTSSB, DACH2, RCL1, ARHGAP22, FKBP15, GTF2IRD1, CTNNBL1, CRTAP, PNP,
SUFU, STK10, TRIM44, IL1RAPL1, AAAS, TFDP1, RPAP2, HTR7, TRIM10, TRPV3, HSDL2, SNORD48, SPMIP3, ADGRA2, ECE2, LINC00536, MX1, PPT2, TNIP3, BICD1, CDC42BPB, PALD1, RPH3A, NDRG4, GPR183,
NISCH, KCNA5, LOC100507391, GATA4, NFATC1, C1orf52, MICB, OMA1, ZNF429, KIF17, SPAST, RGS20, IKZF3, FBXL2, RSRC1, WIPF1, FAHD1, ZNF626, CDH22, KPNA1, PARP9, PLCB4, RNF10, LPCAT1, STIMATE-MUSTN1,
CDC34, CRYAB, NUP50, GLB1, WFDC9, SRA1, FGF14, YBX1, FBXO31, ITGB3, CYP19A1, NRXN1, GRIA1, LRRTM4, TBX3, CEP131, CYP26B1, FURIN, CD34, PLPP4, NINJ2, NCOA1, STAC, DMXL2, CCDC88A,
RMST, CSRNP3, SEMA3G, SMC5, CDCA7, PLVAP, APOL4, RDH10, STK33, ARHGAP40, CRYBG2, ZNF75A, KAT6A, CTCFL, NARS2, HK2, SLC24A4, IDI2-AS1, RHOJ, KREMEN1, PLCL1, FOXP2, POU5F1, EHD3, ADAMTS6,
IGFBPL1, SCN8A, ZNF221, INPP1, MYO9B, KLHL41, ZFAND5, HLA-DMB, HDLBP, PLS1, BOLL, SGF29, TLE4, FASTKD4, PSMG2, LYPD5, CPZ, PITPNC1, FNDC7, TEX41, COG5, EPHA7, TMEM63B, NIPSNAP3B, GCK,
C6, FAM167A, TMC2, XPO4, EHMT1, FBXO7, IMMP2L, MCF2, CCDC169, LOC100507560, BCL9, PLXNC1, DIO1, RET, RELL1, PTGFRN, ARMC3, ST6GAL2, PID1, CSRNP2, SAMD12, PCDHA4, NECAP1, LOC100130987, SPATA13,
CTLA4, LACTB, MAL2, FAM162A, LECT2, DDX4, SYT8, LOC100505718, LOC100506498, ALG10, IL23R, ATP2B4, ATG3, NTNG2, PROP1, UPF2, ACKR1, ALDH1A2, RALGAPA2, TNNT3, MOB3B, CUBN, CACNG2, ST7, ZDHHC7,
PCDHA7, PCDHGA2, RIPK1, UBE2E1, MRPS27, IL18R1, ZBTB43, SHROOM4, ACOT11, SLAIN1, MED24, TBL2, SRPK2, TRPC4, GDPD5, RGS13, CHRM5, RNF31, LIPC, CNGA3, AK3, FBXL17, CEP83, CEACAM16, C12orf56,
KIRREL1, KCNQ5, CBLB, CEP63, ARL6IP6, LOC100130357, SLC17A7, ODF1, PCDH11X, FOCAD, CRPPA, ERCC2, LCOR, PPP2R5E, HSPA12A, MTX1, SULT1E1, FEN1, ATP8B4, KLF3, ZCCHC14, EFL1, SLC25A13, MAPK10, COCH,
ZBTB40, SNAP91, TRIM5, VAV2, ITGA11, CACNA2D1, DAPK1, RFX8, PRKACB, ALOX5AP, SEZ6L2, SNX17, ELL2, RNASE9, SLC6A6, PRB2, SSBP2, TACR3, ZNRF3, DIP2B, TRIM46, SULT1A1, ZRANB1, STXBP5, ATF1,
TMEM163, ZNF276, LINC00299, DPEP1, POSTN, CYP4F11, USP18, PRKCE, STK39, SEC63, ADD2, JAZF1-AS1, SORCS2, GRXCR1, AKAP9, COQ10B, TRAF3IP2-AS1, GTPBP3, NPC1, HLA-F-AS1, LOC729911, ME3, SMYD1, SMYD2, ZNF670,
EVC, SLC22A5, ANXA9, FAXC, POLQ, IGF2BP3, CACNB1, B3GALNT1, LOC286190, WASF2, LOC643623, IQCH, ZNF462, CPNE8, FLJ32955, CTH, SLC12A2, GLI3, CCDC40, PLEKHA8, PARVB, APBB1IP, APBB3, FAIM2, AXDND1,
VLDLR, PHC1, LOC100132891, MAP2K4, RFTN2, PCDHGA1, SPNS1, MIR205HG, LOC63930, TRIM6, LMOD1, SKI, POU6F2, MXI1, ADAMTS16, TPH2, LOC100507144, DYNC1H1, CNTNAP5, DCBLD1, MCF2L, ANGPT1, RTCB, WDR64, APOBEC3H,
MDC1, DDX1, TLE2, CDH2, LOC646762, ADH1A, THOC5, PDCD6, TRPM3, DDX47, PCDHA6, PCDHA1, SLC7A14, CYP2B6, SNRPA, INVS, CCDC178, ILF2, ABI3, RMDN2, JAKMIP1, TOPAZ1, CACNA2D4, RNF149, BRAF,
LOC100505940, CDK18, PHF2P1, BHLHE40, LBR, AOPEP, PPARGC1B, P3H3, EIF2B4, SYNJ2, ZNF280B, ANXA13, REC114, FAM186A, HSP90AA1, BCAT1, CALCOCO2, LOC100507424, SEC16B, DCTD, ZNF254, FKBP11, CHD6, ADRA1D, SCIN,
HAO1, IL31RA, DMC1, DNAH7, ERVV-2, SDCCAG8, NIPSNAP3A, CYFIP2, SPATA16, EPHA10, SLC45A1, ACO1, CYP2A6, MRPS21, TMEM182, PRSS55, HECW1, SLC8A3, SGIP1, CENPF, LBP, NSMAF, LIPG, PIK3AP1, CELA2A,
CNTN1, ARMC9, CEP85L, KIF13A, ARHGEF10L, CFAP58, LINC00303, FAM124A, CTNNAL1, ZHX3, ENPEP, ABHD6, ECPAS, LPIN2, ANKS1A, EFCAB6, CDON, ZNF93, GRM3, DOCK4, CNN1, RNF44, OSBPL6, SLC25A48, CABLES1,
SLC6A1, MPRIP, BIK, KAT6B, LOC100132735, TRPC5, CNNM3, LOC100506172, EYA2, TFDP2, CYP4F8, ELP1, TMEM44, RUFY4, GTPBP1, PLEKHA7, FYCO1, BCAR1, ZKSCAN1, PDE1B, PCDHA2, SMTN, OSMR, PHACTR2, CAMKK1,
SYT9, NCOA2, ABCB9, DNAH10, CAST, PRPF18, PTGER3, TNKS, NKX2-1, DNAL4, DLST, CEP170B, BEND7, PRAG1, GNAI2, THRB, SPATA22, NWD2, ADAM12, TBC1D14, IGFBP7, STARD13, HUNK, CYP4B1, SYNGR1,
TASOR2, MON2, TTLL2, DCP1B, LOC100132731, LOC643962, HRH1, TENT2, DNASE2B, TEK, GPSM3, PROX2, HLA-DQA2, VPS13C, C8orf34, EMC9, PNOC, NALCN, PTGFR, PLCH1, PRICKLE2, SEPTIN9, BORCS8-MEF2B, SLC35D2, MEGF10,
ABTB2, CYP2B7P, LRIG1, LTA4H, KLRG1, JPH3, PUS10, SVBP, TOP1, FER1L5, XDH, CYRIB, C6orf47, BANK1, CXCR2, PDE10A, CD86, RDH12, HIKESHI, VCAN, RLF, ADAMTS9-AS2, DNM3, C5, ZBTB35,
MORC3, TTC41P, ADH6, SH3PXD2B, CD163L1, ACP3, ERO1B, DIAPH3, CCDC117, ARAP3, ZNF441, SF3B1, GNG12, NCR3, CPED1, DENND11, TTC23, COTL1, GRIK2, TUT4, PRDM5, RAD1, ST6GALNAC5, FAM53A, PIP5K1B,
POFUT3, GIMAP8, RAB17, TGFBI, SMTNL2, HSP90B1, ATG14, MPP7, CACNB2, CC2D2A, BAIAP2, DPP8, STIM2, DDX39B, DOCK8, ADAMTS2, LINC00330, SLC39A10, SAFB2, SUN2, KLHL29, NR3C2, ZNF18, SNAP47, CTU2,
RRM1, LOC100507462, RAP1GAP, TAB2, CHODL, JMJD4, DNAH3, NR2C2, RAB27A, FAM227B, VIPR2, TMBIM4, ANGPT4, HPSE2, KCNE1, TBL1XR1, SLC71A1, CWC15, BIN2, TDRD9, SHISAL2A, LOC441601, DRD1, EDAR, ETV1,
LMO7, RPS7P5, GPR18, SLC13A5, TRMT13, STN1, SYNJ2BP, MYH9, NPR2, SPHKAP, SLC2A7, LOC100130458, SLC17A1, MME, DAB2IP, CELA1, SRD5A2, DYNC2H1, HLA-B, ENAM, TMEFF2, GGH, TMEM106B, EEPD1, PRDM10,
CAGE1, FLT3, DOK6, BTRC, IRF2BP2, SASS6, SCG3, TMCO6, PC, FBXO33, RPRD2, PRC1, ANKRD12, PPP4R1L, NLRP9, EHMT2, JAML, CDC42BPG, NCKAP1L, RHOBTB3, MSC, ERLEC1, SUN5, PTK2B, GATA2,
CXCL13, KIF1A, TSHZ2, CAPN12, TCEA3, EFCAB8, SLC44A3, SUGCT, CMKLR2, PCDH17, GNA14, PNLIP, SHC4, NIBAN1, MACO1, LOC100506985, SLC22A4, IMPG2, BCL11B, HLA-F, DAZAP1, GALNT12, REXO4, E2F1, ZNF516,
RERE, SORBS2, MFHAS1, GLCCI1, FAM149A, ANKRD17, ERO1A, GLDN, SYNDIG1, LILRA4, JADE2, FILIP1, NFIB, NIM1K, TOM1, CHIT1, ALDH3B1, TIE1, SEMA6D, MGST2, AHSA2P, NUCB2, CLCC1, MMS19, PLA2G4D,
NREP, LRRC41, NRSN1, CPD, SLC13A1, LRPPRC, DYSF, ULK2, BICC1, ARHGAP8, GDF3, PACRG, ATP6V0A4, SETBP1, AHI1, TAF9, RNLS, LOC644662, MRPL54, CIDEA, ELAVL2, LOC285692, FSTL5, LIFR, FSTL4,
ZEB1, EML2, SH3YL1, LOC283194, CA9, PRLR, GABRB3, OR2M7, EIF3K, EPHB2, ABCC13, ZNF229, HEMK2, SLC67A1-AS, MAMDC2, SLC8B1, LIG1, LOC285768, LBH, L3MBTL4, ERG, DDAH1, IP6K2, TMEM258, AVEN,
MED13L, AGPAT3, HTT, KCNJ4, PDZRN4, SNTG2, SLC17A8, MMAB, THTPA, SLC17A2, SFTPB, ANGPT2, MS4A2, KICS2, CEP112, GSDME, CNMD, LOC339166, ACSBG1, NEIL2, GRAMD1C, AHCTF1, ADGRF4, RCAN2, LOC440600,
UBE3B, ELF3, SFMBT2, HCG27, OR8A1, CCDC149, AJAP1, KIAA1549L, TNFSF10, KCNK2, TBC1D8, PLA2G2C, SLC38A4, KMT2E, PPARGC1A, HNF4G, BAZ1A, TTLL6, PLEKHH2, LRP1, LOC100505776, SORBS3, MCHR2, BSN, KCNH1,
REM1, MYT1L, EFR3A, SFTA3, DIS3L2, GSG1, PTPN13, KIAA1958, HERC6, TAF1A, CAB39L, PADI2, SCARA3, TTC4, PMS1, ARK2C, MIR3135B, CHCHD3, CAPN13, SRBD1, LPXN, PLSCR3, PCDHA9, LINC00473, UBOX5,
SERINC5, SCAF11, SPP2, TGFB2, CLEC4M, KCNH8, PPP2R5C, SECISBP2L, ADRA1A, PLCL2, PPIH, TRAM2, MVK, ATP2B2, ZKSCAN2, ZNF287, FNBP1L, SLX4IP, C2orf66, PGAP1, OSBPL8, LRBA, ZHX2, PLB1, PDGFB,
ROBO4, KIFC3, AIMP2, LPAR1, GPR17, ZNF395, SEMA4B, MTR, ZFHX3, MPEG1, PRUNE2, NOX4, SLC1A2, GAN, CARD9, AFDN, NDFIP1, TMEM132B, ABCA13, LTA, JAG1, RAC2, PTCHD3, IFI27L1, HMGCLL1,
LAMA4, LACTB2, ZNF831, XRN1, MBOAT7, RPH3AL, RBKS, GSTO1, C1QTNF7, XPO1, CHRM3, ZNRF1, XKRX, TMEM213, KL, CLEC16A, RBM47, CAMK1D, TRIM22, CDH10, BASP1, SMU1, ANO10, ABCG1, TLCD4,
C19orf44, NTSR1, KIF2B, KCTD1, SLC17A5, ATP13A4, PTCD3, GPSM2, UHRF1, ROS1, PRMT3, BORCS8, RAD23B, AXIN2, LOC100506023, RHBDD1, RRN3P2, FREM1, AGMO, MFAP2, USP43, CAMK2A, UPK1B, TMEM175, UBE2G1,
RNASE11, PGCKA1, RUBCN, FCHSD1, DENND1B, MGAT5B, TTC1, HMGXB4, HDAC9, ZNF695, BORCS6, KCNT1, NIPAL2, CALHM5, ACER1, FLRT2, FKBP14, SEC31B, POGLUT2, SLC67A1, RAB30, MYPN, GSG1L, TFPT, MAB21L4,
TMPRSS4, IL18, LMNB2, HDX, ZBTB10, TACR1, NDUFA11, FXYD6, SCARB2, ZC3HC1, KLHL31, KDM4B, NPM2, TMTC1, TCP11, LY6K, TNFSF13B, MPPED1, CCDC134, STON1, LOC729506, SERPINA5, FGD4, XYLT1, POU6F1,
NETO1, ZRANB2-DT, DZANK1, LMNA, PLD1, SH2D7, SPACA1, SPATA6L, AKNA, PJA1, BLOC1S5-TXNDC5, SEPTIN4, OSBPL10, CLCN3, FGF1, HNRNPM, SNTB1, WSCD1, CETN4P, EPHA6, PRDM16, CGNL1, CACNA1S, ARFIP1, C3,
MYO3A, RFTN1, LRCH1, ALOXE3, PTPRVP, RPS9, ABCB5, LCN10, CALHM4, CYP4F12, ERI1, SAA2, SIAH3, CLNK, F2RL2, DSG3, ADCYAP1, LSAMP, IQSEC1, SAXO6, SLC22A1, KCNK13, COL4A2, LMX1A, TXNDC8,
PMM1, DESI1, POR, OXCT1, AHDC1, PRKCH, UFM1, IFT81, PAGR1, ATP2A2, FGFBP2, PRDM6, MAP3K20, RAB32, HSD11B1, SIGLEC15, RFX2, CCDC6, SLC10A2, MMP2, DSC2, PCSK2, SHANK1, PLBD1, LGMN,
CCBE1, DEMA1, GCNT1, CNN3, CD44, RNF217-AS1, ONECUT1, MYH14, PRRX2, TIMP2, RIMS3, NEDD9, OR9Q1, C1QB, SUCLG2, STYK1, VGLL4, PLXDC1, BABAM2, SH3BP5, DCN, CPNE4, AARD, CBFA2T3, BICDL1,
TTC7B, LAMC3, DNM1L, PCAT1, HSD17B7, SCN5A, MAP3K19, GARNL3, DCLK2, ELP2, CGN, SLC34A2, PHF24, TJP2, TAS2R38, DPY19L2P2, ABL2, EPHX1, FRMPD4, CNTN6, ANO9, CYP3A43, SCN2A, CUX1, CPNE2,
PMEPA1, SCRN1, SAMD4A, LRRC20, AQR, GBP3, ENTPD4, LAIR2, C1orf198, CPPED1, NDE1, AAK1, HVCN1, NOSTRIN, SLC25A31, SELENOO, XPR1, FAM114A1, ADAM23, SPPL2A, PRPF40A, FOXI1, PSMC6, PRKRIP1, GCSAM,
MTMR4, LOC100505938, B3GAT1-DT, PRIMPOL, DNAJB14, SERGEF, STK17A, PLA2R1, LOC157273, STXBP6, SYT1, LARS1, ASPH, ZNF596, ITLN2, IGSF11, PRPS2, ERMARD, SLFNL1, RNF141, IL6R, NRDE2, ACSM1, IZUMO1, LINS1,
KCNT2, GTF2A1L, SEC14L3, PDGFD, DYNLL2, IL1RAPL2, ACSM4, GPR65, ZFYVE28, ZBTB46, MUC7, POLE, LRRFIP1, GRIA3, RASGRF1, UBE2S, CCDC171, STRN4, PTAR1, PCCA, STK32C, TPTE2, SPRED1, ZBTB11, GPR68,
NAV3, ARHGAP25, RALGDS, HHAT, BMP6, TRIM36, SCMH1, ACOT2, TNFRSF11A, LRP8, GOLT1B, TAFA2, PART1, MYCL, SMIM23, MYO1F, PCNT, SPATA17, HDC, ADAMTS20, UROC1, TENM4, DRC1, CORO2B, YIPF4,
DARS1, EXOSC9, TRIM77, GRK5, PDE2A, E2F5, UVSSA, CREG1, CCDC148, TBX19, RBMX, BCL3, EIF3L, PTPRB, ARHGEF40, HMG20A, PARS2, MGAM, CDHR3, PHLDB2, LOC100506393, BCAS1, VWC2L, IFNAR2, NDUFA10,
WNK2, HYAL4, MALT1, MBD5, SH3GL3, LRRCC1, PKIB, MMP11, QTGAL, LOC729970, SLC36A4, HPCAL1, TAX1BP3, PRMT7, MICU3, LOC100506944, ZNF2, PRDX6, LRRC28, SLK, GNAS, CLDN14, SLC45A4, MTCL1, SMAGP,
RPS24, USP47, ZNF775, CNOT3, CRB1, PKP1, RNF150, TPTE, LAMB4, TRDN, TTYH2, KLF7, ADSL, CDK5RAP2, CCDC102B, NFATC3, DPYD, DPYS, FECH, CNDP1, TIMMDC1, LOC100506272, RPSAP52, C15orf32, ARHGAP18,
SRGAP3, LOC643406, MED12L, TGFBR1, FBXW11, LINC01121, ACO2, GABBR2, SCN9A, MRPS14, EPHB1, POP4, ST3GAL6, ANTXRL, SORCS3, HSPA4L, AKAP1, PCSK5, STON1-GTF2A1L, CAP2, CA12, MEIS2, ETS1, WWC3, TAF13,
RSPH4A, GRB2, BAG3, SUSD1, TTC39B, AFF3, SPAM1, DNAJC18, CNTF, FGF5, LRP2, OTX2-AS1, PANX2, LRP12, MASP1, CHRDL1, NSL1, MT1H, EREG, TMA16, TTC12, CLN8, LOC285627, HEATR1, LMBR1,
ATP13A2, SPIN1, CCDC61, COPS9, CDIN1, GPN1, ZRANB2-AS1, GABRE, NUMB, LIN7C, TSPAN33, COL4A4, HLCS, BARX2, ZNF726, RAB35, GRIK4, DTNA, TMOD1, LINC01630, GAS2, PADI4, LOC100507661, TKTL1, NEK1,
CACNA2D2, SERPINB5, HNRNPH2, SP140L, CHRNA7, RIMKLA, FANCL, ABCA1, CS, CEP120, TNS3, SLC15A5, SON, ZNF467, EDARADD, HSF5, NSMCE2, LOC339529, DSEL, PFDN4, SCARA5, IRAG1-AS1, BOK-AS1, PPP1R14C, EXOC4,
SPPL2B, KIN, OLFML2B, CDX1, TCF7L1, PMS2, PLA2G4F, SFXN1, ZSCAN20, DGLUCY, LY86, CHDH, OSTM1-AS1, MGLL, CIMAP2, IRAG1, GPAT4, FGF7, CC2D1A, KANK2, RBBP5, SVIL, RAD50, RALGPS2, CHERP,
RSBN1L, ISX, ANXA11, RETREG1, PEX1, KLHL4, CRYL1, LOC643542, ITIH2, FUT5, POLR3A, TRIM37, EYA1, INPP4B, ZNF514, EDA, SETD7, COX17, PRDM2, SPATA24, RNF103-CHMP3, FLRT1, EVC2, NFASC, LRRC3B,
CMIP, CDH9, GUCY1A1, NFYC, CTPS1, GABRB2, UGDH, PLA2G4E, R3HDM1, TNFRSF10A, AARS1, KERA, CCL25, SESN1, PAPPA2, LINC02389, GAS7, ANO4, ADGRE4P, PNPLA1, CTRB1, LOC100506497, TSPEAR, MLLT3, CPA6,
ITGBL1, HDAC2, GLRA3, DNMBP

Set: disease of cellular proliferation
A disease that is characterized by abnormally rapid cell division. (Human Disease Ontology, DOID_14566)
Link: http://jjwanglab.org/gwasdb/gwasdb2/gwasdb2/go_trait/DOID:14566
